Solute carrier family 25 (SLC25)
Homo sapiens, HGNC gene groups

References: PMID:23266187.

Identifier: HGNC group 2176
Parent terms: subgroup of Solute carrier families (SLC)

Members (53):
- MTCH1 (mitochondrial carrier 1)
- MTCH2 (mitochondrial carrier 2)
- SLC25A1 (solute carrier family 25 member 1)
- SLC25A10 (solute carrier family 25 member 10)
- SLC25A11 (solute carrier family 25 member 11)
- SLC25A12 (solute carrier family 25 member 12)
- SLC25A13 (solute carrier family 25 member 13)
- SLC25A14 (solute carrier family 25 member 14)
- SLC25A15 (solute carrier family 25 member 15)
- SLC25A16 (solute carrier family 25 member 16)
- SLC25A17 (solute carrier family 25 member 17)
- SLC25A18 (solute carrier family 25 member 18)
- SLC25A19 (solute carrier family 25 member 19)
- SLC25A2 (solute carrier family 25 member 2)
- SLC25A20 (solute carrier family 25 member 20)
- SLC25A21 (solute carrier family 25 member 21)
- SLC25A22 (solute carrier family 25 member 22)
- SLC25A23 (solute carrier family 25 member 23)
- SLC25A24 (solute carrier family 25 member 24)
- SLC25A25 (solute carrier family 25 member 25)
- SLC25A26 (solute carrier family 25 member 26)
- SLC25A27 (solute carrier family 25 member 27)
- SLC25A28 (solute carrier family 25 member 28)
- SLC25A29 (solute carrier family 25 member 29)
- SLC25A3 (solute carrier family 25 member 3)
- SLC25A30 (solute carrier family 25 member 30)
- SLC25A31 (solute carrier family 25 member 31)
- SLC25A32 (solute carrier family 25 member 32)
- SLC25A33 (solute carrier family 25 member 33)
- SLC25A34 (solute carrier family 25 member 34)
- SLC25A35 (solute carrier family 25 member 35)
- SLC25A36 (solute carrier family 25 member 36)
- SLC25A37 (solute carrier family 25 member 37)
- SLC25A38 (solute carrier family 25 member 38)
- SLC25A39 (solute carrier family 25 member 39)
- SLC25A4 (solute carrier family 25 member 4)
- SLC25A40 (solute carrier family 25 member 40)
- SLC25A41 (solute carrier family 25 member 41)
- SLC25A42 (solute carrier family 25 member 42)
- SLC25A43 (solute carrier family 25 member 43)
- SLC25A44 (solute carrier family 25 member 44)
- SLC25A45 (solute carrier family 25 member 45)
- SLC25A46 (solute carrier family 25 member 46)
- SLC25A47 (solute carrier family 25 member 47)
- SLC25A48 (solute carrier family 25 member 48)
- SLC25A5 (solute carrier family 25 member 5)
- SLC25A51 (solute carrier family 25 member 51)
- SLC25A52 (solute carrier family 25 member 52)
- SLC25A53 (solute carrier family 25 member 53)
- SLC25A6 (solute carrier family 25 member 6)
- UCP1 (uncoupling protein 1)
- UCP2 (uncoupling protein 2)
- UCP3 (uncoupling protein 3)
